Organism: Homo sapiens
Source: Harmonizome dataset ChEA Transcription Factor Binding Site Profiles
Set type: transcription factor binding site profile
Association: gene-transcription factor binding site profile associations from low-throughput or high-throughput transcription factor functional studies
Measurement: association by data aggregation

Genes (157):
HUNK, ABHD12B, TNFRSF11B, EDAR, CCDC186, MFSD11, AXIN2, LRIG1, PCP4, VEPH1, ETV3, FASLG, PROX1, NLRP11, KRT74, KCNQ1DN, PAG1, GLI3, TREM2, PKIG, AMDHD1, NR2F1, MAP3K8, MYO1D, NOS2,
CRYGN, TNNC1, ZNRF3, ID2, LHX4, INTS6L, GSTA4, XXYLT1, SEPTIN4, IL17RD, ISM2, MSX1, RTKN, OXGR1, TNFRSF19, YAF2, CHST13, ASPSCR1, SMAD7, STX3, CXCL14, TLDC2, KRT20, LEF1, ANKRD1,
NEK9, ASPRV1, KANK4, CST9, CXCR6, GSDMA, UGT8, IL10, MYH7B, SYK, BMP7, FGF3, IL10RA, SDK1, FGF9, EFNA4, NKD2, PLEKHO1, NEURL3, SP5, RAB11FIP4, MYO1F, ARFIP1, MATCAP2, CHRNA3,
NUDT4, NOLC1, APCDD1, NSMF, CPXM1, SLC7A8, EN2, S100A3, HYAL1, FGF19, KRT71, SORBS2, LGR6, RASL10B, CTR9, WNT11, WNT6, CDX2, SMTNL2, SLC16A1, LMBR1, DOCK11, LOC157860, NOTUM, KLRG1,
LRRC2, SLC7A6, KIZ, PRMT3, NKPD1, TNFRSF1B, FERRY3, NAT16, CRABP2, FYN, ACSS2, CCDC170, PBX4, RASL11B, LOC644662, LARGE2, GABARAPL1, TMEM47, NAPG, CKMT2, PCMTD2, ABHD6, PALD1, FAM222A, ZAP70,
SOWAHC, IFI27, CRIPTO, PVALB, CEMIP, DLX4, TTC29, ENTPD8, DEPDC7, FLJ11710, TMEM204, NKD1, CXCR4, PPP1R2, PSTPIP2, UBXN10, NPNT, PIM1, HSDL1, DLX2, OARD1, KRT23, GPSM2, CEP78, ATP12A,
CTSZ, PKP2, SNX25, TNIK, CENATAC, MTSS1, FRAS1

Gene set: CTNNB1-24651522-LGR5+ INTESTINAL STEM CELL-HUMAN
Study: PMID:24651522
